Organism: Drosophila melanogaster
Source: Gene Ontology annotations
Aspect: cellular component
Evidence codes: IBA biological aspect of ancestor

Genes annotated directly: is active in, IBA (6):
- fry (furry)
- pnut (peanut)
- Septin1 (Septin 1)
- Septin2 (Septin 2)
- Septin4 (Septin 4)
- Septin5 (Septin 5)

Further genes annotated to more specific terms (48):
- Amph (Amphiphysin)
- RhoGEF4 (Rho guanine nucleotide exchange factor 4)
- chb (chromosome bows)
- tum (tumbleweed)
- RhoGEF64C (Rho guanine nucleotide exchange factor at 64C)
- zip (zipper)
- cyst (cysts)
- Slik (Sterile20-like kinase)
- LIMK1 (LIM domain kinase 1)
- sstn (stepping stone)
- vib (vibrator)
- sced (scrambled)
- scra (scraps)
- Cen (Centrocortin)
- Rab11 (Rab11)
- Moe (Moesin)
- Arf6 (ADP ribosylation factor 6)
- Rho1 (Rho1)
- dia (diaphanous)
- Rok (Rho kinase)
- sqh (spaghetti squash)
- Arl4 (ADP ribosylation factor-like 4)
- Rala (Ras-like protein A)
- nuf (nuclear fallout)
- slam (slow as molasses)
- pbl (pebble)
- Sry-alpha (Serendipity alpha)
- step (steppke)
- Apc2 (Adenomatous polyposis coli 2)
- Tl (Toll)
- Rab1 (Rab1)
- CG30183 (uncharacterized protein)
- sau (sauron)
- cindr (CIN85 and CD2AP related)
- Hil (Hillarin)
- Sgt1 (suppressor-of-G2-allele-of-skp1)
- Pkn (Protein kinase N)
- Lrch (Leucine-rich-repeats and calponin homology domain protein)
- Graf (GTPase regulator associated with FAK)
- Arf1 (ADP ribosylation factor 1)
- RacGAP84C (Rac GTPase activating protein at 84C)
- RhoGEF2 (Rho guanine nucleotide exchange factor 2)
- CG15602 (uncharacterized protein)
- Cip4 (Cdc42-interacting protein 4)
- sti (sticky)
- pav (pavarotti)
- Synd (Syndapin)
- Spt (Spitting Image)

GO term: cell division site
The eventual plane of cell division (also known as cell cleavage or cytokinesis) in a dividing cell. In Eukaryotes, the cleavage apparatus, composed of septin structures and the actomyosin contractile ring, forms along this plane, and the mitotic, or meiotic, spindle is aligned perpendicular to the division plane. In bacteria, the cell division site is generally located at mid-cell and is the site at which the cytoskeletal structure, the Z-ring, assembles.
Identifier: GO:0032153
Synonyms: cell division plane
Parent terms: is a cellular anatomical structure
Child terms with annotated genes: actomyosin contractile ring (8); medial cortex (1); cleavage furrow (44)
